co-receptor binding
Mus musculus, Gene Ontology annotations

Binding to a coreceptor. A coreceptor acts in cooperation with a primary receptor to transmit a signal within the cell.

Identifier: GO:0039706
Parent terms: is a protein binding
Aspect: molecular function
Evidence codes: IBA biological aspect of ancestor; IEA electronic annotation; IPI physical interaction; ISO sequence orthology

Genes annotated directly (7):
- Dkk1 (dickkopf WNT signaling pathway inhibitor 1): enables, IBA; IEA; ISO
- Dkk2 (dickkopf WNT signaling pathway inhibitor 2): enables, IPI with UniProtKB:O75581 PMID:11357136; IBA
- Dkk3 (dickkopf WNT signaling pathway inhibitor 3): enables, IBA
- Dkk4 (dickkopf WNT signaling pathway inhibitor 4): enables, IBA
- Dkkl1 (dickkopf-like 1): enables, IBA
- Neo1 (neogenin): enables, ISO
- Wnt9b (WNT family member 9B): enables, IPI with UniProtKB:O75581 PMID:20093360

Genes annotated directly: enables, IEA; ISO (5):
Hfe, Bmp2, Tfr2, Wnt3a, Bmp4
